Organism: Homo sapiens
Source: DGIdb

Targets (4):
- DRD2 (dopamine receptor D2): TEND, TTD, TdgClinicalTrial
- CYP1A2 (cytochrome P450 family 1 subfamily A member 2): DTC
- DRD5 (dopamine receptor D5): TEND, TdgClinicalTrial
- DRD1 (dopamine receptor D1): TEND, TdgClinicalTrial

Compound: ZUCLOPENTHIXOL
